Organism: Homo sapiens
Source: miEAA, miRBase Seed family mature

microRNAs (1):
- hsa-miR-6083

microRNA set: UUAUAUC
